Organism: Pseudomonas aeruginosa PAO1
Source: Gene Ontology annotations
Aspect: molecular function
Evidence codes: IEA electronic annotation

Genes annotated directly (2):
- PA3272: enables, IEA
- recA (recombinase A): enables, IEA

Further genes annotated to more specific terms (27):
ruvB, parC, gyrA, PA0799, radA, priA, recC, PA3308, mutL, recB, PA1372, dnaB, recQ, rep, PA1405, recD, PA2613, recG, PA1866, gyrB, uvrD, parE, ruvA, mutS, PA1045,
ftsK, mfd

GO term: ATP-dependent activity, acting on DNA
Catalytic activity that acts to modify DNA, driven by ATP hydrolysis.
Identifier: GO:0008094
Synonyms: adenosinetriphosphatase (DNA-dependent); ATPase activity, acting on DNA; ATPase, acting on DNA; DNA dependent ATPase activity; DNA-dependent adenosinetriphosphatase activity; DNA-dependent ATPase activity
Parent terms: is a catalytic activity, acting on DNA; is a ATP-dependent activity
Child terms with annotated genes: DNA helicase activity (16); DNA topoisomerase type II (double strand cut, ATP-hydrolyzing) activity (4); DNA translocase activity (2); DNA/RNA helicase activity (1); ATP-dependent chromatin remodeler activity (2); ATP-dependent DNA damage sensor activity (4)
